Adipose-derived stem cell, Visceral adipose tissue
Homo sapiens, CellMarker 2.0

Cell Ontology: CL:0000034
Papers: Identification of specific cell-surface markers of adipose-derived stem cells from subcutaneous and visceral fat depots. Stem cell reports 2014 (PMID 24527391)
Tissue: Visceral adipose tissue
Condition: normal

Marker genes (2):
- F3 (coagulation factor III, tissue factor): reported as CD142; experiment (PMID 24527391)
- CD200 (CD200 molecule): experiment (PMID 24527391)
